Phenotype: pineal complex
Species: Danio rerio
Database: ZFIN single-gene phenotypes, by affected structure or process
Identifier: ZFA:0001359
Parent terms: is a anatomical entity; is a anatomical group; part of epithalamus
Child terms with annotated genes: epiphysis (21); parapineal organ (17)
Aspect: zebrafish anatomy

Genes whose perturbation gives this phenotype (12):
- nr2e3 (nuclear receptor subfamily 2, group E, member 3): (photoreceptor cell fate specification decreased occurrence) sqet11Et + MO2-nr2e3 ZDB-PUB-160619-4; (has fewer parts of type pineal complex photoreceptor cell) sqet11Et + MO2-nr2e3 ZDB-PUB-160619-4; (decreased amount) sqet11Et + MO2-nr2e3 ZDB-PUB-160619-4
- ndr1 (nodal-related 1): (elongated) ndr1<cz35/cz35> ZDB-PUB-151104-3; (split) ndr1<cz35/cz35> ZDB-PUB-151104-3
- noto (notochord homeobox): (decreased amount) noto<n1/n1> (AB/TL) ZDB-PUB-180628-2; (absent) noto<n1/n1> ZDB-PUB-991014-3; (decreased size) noto<n1/n1> ZDB-PUB-020102-4
- sox1a (SRY-box transcription factor 1a): (absent) sox1a<ups8/ups8>; u711Tg; zf104Tg (AB/TL) ZDB-PUB-190803-12
- otx5 (orthodenticle homolog 5): (circadian regulation of gene expression process quality) AB + MO1-otx5 ZDB-PUB-020102-4
- sox2 (SRY-box transcription factor 2): (photoreceptor cell increased amount) y8Tg + MO6-sox2 ZDB-PUB-140410-26
- fgf8a (fibroblast growth factor 8a): (has extra parts of type photoreceptor cell) fgf8a<x15/x15>; zf104Tg ZDB-PUB-121221-2
- tbx2b (T-box transcription factor 2b): (decreased amount) tbx2b<c144/c144> ZDB-PUB-140901-3; (morphology) zf104Tg + MO4-tbx2b ZDB-PUB-080414-4; (morphology) tbx2b<c144/c144>; zf104Tg ZDB-PUB-080414-4; 3 more
- tdgf1 (teratocarcinoma-derived growth factor 1): (split bilaterally) tdgf1<m134/m134> ZDB-PUB-150916-14; (shape) tdgf1<m134/m134> ZDB-PUB-150916-14; (elongated) tdgf1<m134/m134> ZDB-PUB-150916-14
- bsx (brain specific homeobox): (cell differentiation decreased occurrence) bsx<m1376/m1376>; zf15Tg (AB/TL) ZDB-PUB-180628-2; (animal organ formation decreased process quality) bsx<m1376/m1376> (AB/TL) ZDB-PUB-180628-2; (lacks all parts of type parapineal organ) bsx<m1376/m1376> (AB/TL) ZDB-PUB-180628-2; 8 more
- mib1 (MIB E3 ubiquitin protein ligase 1): (increased distribution) mib1<ta52b/ta52b> ZDB-PUB-991014-3
- pitx2 (paired-like homeodomain 2): (molecular quality) zf15Tg + MO9-pitx2 ZDB-PUB-140513-407; (molecular quality) zf15Tg + MO5-pitx2 ZDB-PUB-140513-407

Further genes annotated to more specific terms (22):
- dkc1 (dyskerin pseudouridine synthase 1)
- cep70 (centrosomal protein 70)
- parapinopsina (parapinopsin a)
- cdh2 (cadherin 2, type 1, N-cadherin (neuronal))
- hrh3 (histamine receptor H3)
- med12 (mediator complex subunit 12)
- fbxo5 (F-box protein 5)
- axin1 (axin 1)
- cep131 (centrosomal protein 131)
- tph2 (tryptophan hydroxylase 2 (tryptophan 5-monooxygenase))
- pax2a (paired box 2a)
- ppm1e (protein phosphatase, Mg2+/Mn2+ dependent, 1E)
- camk1gb (calcium/calmodulin dependent protein kinase IGb)
- smad5 (SMAD family member 5)
- dnaaf4 (dynein axonemal assembly factor 4)
- bmp2a (bone morphogenetic protein 2a)
- ttll3 (tubulin tyrosine ligase-like family, member 3)
- cdx1b (caudal type homeobox 1 b)
- nomo (nodal modulator)
- smad1 (SMAD family member 1)
- spaw (southpaw)
- fgf22 (fibroblast growth factor 22)
